# GOBP_NEURONAL_STEM_CELL_POPULATION_MAINTENANCE

Organism: Homo sapiens
Source: MSigDB 2026.2.Hs, GO biological process

neuronal stem cell population maintenance

Members (12):
CDH2 DLL1 HES1 HES5 JAG1 MMP24 NOTCH1 PROX1 REST SOX2 SRRT YME1L1

Exact source: GO:0097150
